negative regulation of apoptotic signaling pathway (GO:2001234)
Rattus norvegicus, miEAA, GO Annotations indirect mature

microRNAs (19):
rno-miR-16-5p, rno-miR-200a-3p, rno-miR-292-5p, rno-miR-206-3p, rno-miR-29c-3p, rno-miR-10b-5p, rno-miR-1-3p, rno-miR-29a-3p, rno-miR-34a-5p, rno-miR-93-5p, rno-miR-128-3p, rno-miR-124-3p, rno-miR-376b-5p, rno-miR-30e-5p, rno-miR-30a-5p, rno-miR-15b-5p, rno-miR-134-5p, rno-miR-106b-5p, rno-let-7d-5p
